Organism: Macaca mulatta
Source: Gene Ontology annotations
Aspect: biological process
Evidence codes: IEA electronic annotation

Genes annotated directly (1):
- PRKDC (protein kinase, DNA-activated, catalytic subunit): involved in, IEA

GO term: positive regulation of platelet formation
Any process that activates or increases the frequency, rate or extent of platelet formation.
Identifier: GO:1905221
Synonyms: positive regulation of platelet extrusion; up regulation of platelet extrusion; up regulation of platelet formation; up-regulation of platelet extrusion; up-regulation of platelet formation; upregulation of platelet extrusion
Parent terms: is a positive regulation of cell morphogenesis; is a positive regulation of myeloid cell differentiation; is a regulation of platelet formation
Regulates: positively regulates platelet formation
